Disease: Gambling, Pathological
Species: Homo sapiens
Database: DisGeNET, all sources
UMLS: C0030662
Class: Mental or Behavioral Dysfunction

Score 0.3 or more (1):
- DRD3 (dopamine receptor D3)

Score 0.1 to 0.3 (1):
- PLTP (phospholipid transfer protein)

Score below 0.1, mostly text-mined (24):
DRD2 DRD4 KRT7 SLC6A3 TAL1 SCLY BDNF COMT CREB1 DBH DRD1 HTR1B HTR2A LEP MAOA MAOB OPRM1 VLDLR BAG3 TRIM31 CIT FZD10 CHPT1 DHDDS
